cey-2 (CSD domain-containing protein)
Caenorhabditis elegans, GTRD 18.06

Method: at least one ChIP-seq meta-cluster of the factor in the promoter, -1000 to +100 bp from the transcription start site

Bound genes (135):
- F43H9.5 (ncRNA)
- 21ur-15008 (ncRNA)
- T03F7.14 (ncRNA)
- Y73C8B.9 (Transposase)
- pms-2 (Mismatch repair endonuclease PMS2)
- 21ur-12496 (ncRNA)
- mcu-1 (Calcium uniporter protein, mitochondrial)
- drr-2 (RRM domain-containing protein)
- cdc-48.1 (Transitional endoplasmic reticulum ATPase homolog 1)
- 21ur-10338 (ncRNA)
- twk-5 (Potassium channel domain-containing protein)
- atf-7 (Transcription factor atf-7)
- K08B12.8 (ncRNA)
- C10F3.15 (ncRNA)
- R02D5.17 (ncRNA)
- R02D5.23 (ncRNA)
- Y54G11A.7 (Tetratricopeptide repeat protein 38)
- 21ur-8200 (ncRNA)
- tdo-2 (Tryptophan 2,3-dioxygenase)
- 21ur-356 (ncRNA)
- ceh-99 (Homeobox domain-containing protein)
- 21ur-168 (ncRNA)
- kin-14 (Tyrosine-protein kinase)
- 21ur-10474 (ncRNA)
- F18C5.10 (uncharacterized protein)
- linc-69 (ncRNA)
- set-16 (PHD-type domain-containing protein)
- fat-6 (Delta(9)-fatty-acid desaturase fat-6)
- K12H4.5 (uncharacterized protein)
- his-37 (Histone H4)
- rpl-15 (Large ribosomal subunit protein eL15)
- 21ur-1359 (ncRNA)
- W06B11.9 (ncRNA)
- B0350.t1 (tRNA-Lys)
- 21ur-6072 (ncRNA)
- 21ur-78 (ncRNA)
- cyc-2.1 (Cytochrome c 2.1)
- puf-9 (PUM-HD domain-containing protein)
- dbd-13 (DB domain-containing protein)
- 21ur-13256 (ncRNA)
- mog-4 (putative pre-mRNA-splicing factor ATP-dependent RNA helicase mog-4)
- F02E9.5 (Oxidative stress-responsive serine-rich protein 1)
- anr-52 (ncRNA)
- adbp-2 (pseudo)
- C54E4.5 (Inositol oxygenase)
- vnut-1 (Major facilitator superfamily (MFS) profile domain-containing protein)
- 21ur-366 (ncRNA)
- B0507.3 (Extensin-like;Mediator of RNA polymerase II transcription subunit 15)
- nhr-49 (NR LBD domain-containing protein;Nuclear hormone receptor family member nhr-49)
- 21ur-8209 (ncRNA)
- 21ur-8108 (ncRNA)
- spcs-3 (Signal peptidase complex subunit 3)
- 21ur-2239 (ncRNA)
- ints-4 (Integrator complex subunit 4/Protein SIEL C-terminal Ig-like domain-containing protein)
- 21ur-4887 (ncRNA)
- K11H12.8 (Growth hormone-inducible transmembrane protein;Ilv operon leader peptide;uncharacterized protein)
- T24E12.13 (Coiled-coil domain containing 112)
- zfp-1 (Zinc finger protein zfp-1)
- usp-14 (Ubiquitin carboxyl-terminal hydrolase 14)
- mans-1 (alpha-1,2-Mannosidase)
- K11H12.13 (ncRNA)
- 21ur-14129 (ncRNA)
- R02D5.21 (ncRNA)
- 21ur-13751 (ncRNA)
- F54C9.12 (ncRNA)
- H41C03.3 (uncharacterized protein)
- Y71F9AR.2 (small monomeric GTPase)
- W09C5.12 (Leucine Rich repeat-containing domain protein)
- fust-1 (RNA-binding protein FUS)
- 21ur-6137 (ncRNA)
- rpl-18A (Large ribosomal subunit protein eL20)
- fah-1 (Fumarylacetoacetase)
- sptl-3 (Serine palmitoyltransferase 3)
- glam-1 (Glia associated membrane protein glam-1)
- F43H9.4 (Glycine N-acyltransferase-like protein)
- 21ur-13 (ncRNA)
- acs-14 (4-coumarate--CoA ligase)
- 21ur-6356 (ncRNA)
- T21B4.20 (ncRNA)
- 21ur-13331 (ncRNA)
- 21ur-328 (ncRNA)
- 21ur-5229 (ncRNA)
- 21ur-8587 (ncRNA)
- cox-5A (Cytochrome c oxidase subunit 5A, mitochondrial)
- R02D5.22 (ncRNA)
- 21ur-11359 (ncRNA)
- tasp-1 (TASPase homolog)
- nhr-68 (NR LBD domain-containing protein;Nuclear hormone receptor family member nhr-68)
- ZK829.13 (ncRNA)
- rpl-35 (Large ribosomal subunit protein uL29)
- C08E8.12 (ncRNA)
- K01G5.10 (Haloacid dehalogenase-like hydrolase domain-containing protein 3)
- Y43F8C.t6 (tRNA)
- srz-62 (Serpentine Receptor, class Z)
- D2023.1 (Cytochrome b5;Cytochrome b5 heme-binding domain-containing protein;Serpentine Receptor, class T)
- pck-2 (Phosphoenolpyruvate carboxykinase)
- rpl-3 (Large ribosomal subunit protein uL3)
- ZK822.9 (uncharacterized protein)
- 21ur-2469 (ncRNA)
- 21ur-878 (ncRNA)
- K08B12.7 (ncRNA)
- iff-2 (Eukaryotic translation initiation factor 5A-2)
- scav-2 (SCAVenger receptor (CD36 family) related)
- vig-1 (Hyaluronan/mRNA-binding protein domain-containing protein)
- 21ur-11069 (ncRNA)
- C06A1.9 (ncRNA)
- D2023.12 (ncRNA)
- ZK1290.22 (ncRNA)
- W06B11.7 (ncRNA)
- klf-1 (Kruppel-like factor 1)
- F16G10.6 (Sushi domain-containing protein)
- Y73C8B.3 (AB hydrolase-1 domain-containing protein)
- mir-77 (ncRNA)
- 21ur-9930 (ncRNA)
- 21ur-4427 (ncRNA)
- T03F7.8 (ncRNA)
- 21ur-13946 (ncRNA)
- 21ur-4706 (ncRNA)
- ugtp-1 (UDP-galactose translocator 1)
- B0350.73 (ncRNA)
- sma-2 (Dwarfin sma-2;MH2 domain-containing protein)
- 21ur-6736 (ncRNA)
- C52E2.2 (FIP (Fungus-Induced Protein) Related)
- Y43F8C.22 (ncRNA)
- K11H12.12 (ncRNA)
- Y17G9B.5 (Evolutionarily conserved signaling intermediate in Toll pathway, mitochondrial)
- 21ur-12748 (ncRNA)
- cest-10 (Carboxylesterase type B domain-containing protein)
- 21ur-4977 (ncRNA)
- ugt-64 (glucuronosyltransferase)
- sls-2.1 (ncRNA)
- C39E9.8 (DUF19 domain-containing protein;Transposase)
- F54C9.14 (PID domain-containing protein)
- F31F7.1 (N-acetyltransferase domain-containing protein)
- 21ur-865 (ncRNA)
